# bile

Organism: Homo sapiens
Source: Harmonizome dataset TISSUES Text-mining Tissue Protein Expression Evidence Scores
Set type: tissue
Association: protein-tissue associations from automated text-mining of biomedical literature
Measurement: association by text-mining

A fluid secreted by the liver and poured into the small intestine via the bile ducts. Important constituents are conjugated bile salts, cholesterol, phospholipid, bilirubin diglucuronide, and electrolytes. Bile is alkaline due to its bicarbonate content, is golden brown to greenish yellow in color, and has a bitter taste. Bile secreted by the liver is concentrated in the gallbladder. (BRENDA Tissue and Enzyme Source Ontology, BTO_0000121)

Genes (164):
NR1H4, CYP7A1, GPBAR1, SLC10A1, ABCB11, POGK, FGF19, ABCB4, NR0B2, GUSB, SLC10A2, ABCC2, CCK, DHRS9, OR51F1, ALPG, ALPL, ALPP, GOT1, ATP8B1, CYP27A1, GOT2, SLC51A, UGT2B4, GCG,
FABP6, ALB, CD79A, TMEM126A, HMX2, SLC51B, CYP8B1, MRPS15, ABCC3, ABCG8, GGT1, CSN1S1, ABCC4, NT5E, MLN, PNLIP, HRC, ABCG5, INS, NR1I3, DNAH8, SST, HMGCR, NR1I2, TBCC,
ARSH, MRPS7, TRIM37, KRTDAP, AP1S1, MUC2, MTTP, CCKAR, JUN, PLA2G1B, CBLIF, SLCO1B1, ACOX2, CDX2, SLCO1B3, APOA1, MCCC1, PPY, ATP13A1, KLB, PNMA1, PTGS2, CDX1, AQP12A, TNN,
APOB, ACOX3, SLC35E2B, SLC27A5, ENPP7, ABCG2, BAAT, SLCO4A1, AKR1D1, LRBA, ERH, SLCO1C1, IK, AQP8, UGT1A5, HBD, MUC3A, UGT1A4, FGFR4, PEX2, MAPK8, LACTB, HSF4, SLCO2B1, PEX10,
GSX1, SUB1, TBK1, H1-3, NTS, MCM5, CLPS, APOE, GZMH, ZNF347, PNP, ASAH2, PYY, BAG6, SLC47A1, UGT1A3, PPIG, F2, GAST, CFTR, HBB, KRAS, MUC6, AQP6, PPARA,
ABCB1, GGT2P, SLCO1A2, LAP3, RPL5, CYTIP, CEL, HSD17B4, AFP, GLP2R, G6PC1, FECH, FOXO1, B3GAT2, CPOX, EGFR, CAT, ACP2, PI3, NOX5, UHRF1, SMARCA2, CAVIN1, FGF1, VDR,
TNF, MFN1, ZC3H12D, SORD, EPHA1, CASP3, GPT2, ACAA1, TTR, H1-5, S100A2, UGT1A1, FBP1, CBR1
